vitamin D catabolic process
Gallus gallus, Gene Ontology annotations

The chemical reactions and pathways resulting in the breakdown of vitamin D, any of a group of related, fat-soluble compounds that are derived from delta-5,7 steroids and play a central role in calcium metabolism. Specific forms of vitamin D include calciferol (ergocalciferol; vitamin D2) and cholecalciferol (calciol; vitamin D3).

Identifier: GO:0042369
Synonyms: vitamin D breakdown; vitamin D catabolism; vitamin D degradation
Parent terms: is a steroid catabolic process; is a vitamin D metabolic process; is a fat-soluble vitamin catabolic process
Aspect: biological process
Evidence codes: IEA electronic annotation

Genes annotated directly (2):
- CYP24A1 (cytochrome P450 family 24 subfamily A member 1): involved in, IEA
- FGF23 (fibroblast growth factor 23): involved in, IEA
